microRNA set: ribosome binding (GO:0043022)
Species: Rattus norvegicus
Database: miEAA, GO Annotations indirect mature

microRNAs (2):
rno-miR-378a-3p, rno-miR-378a-5p
